ZNF320
Homo sapiens, Harmonizome dataset JASPAR Predicted Human Transcription Factor Targets 2025

zinc finger protein 320. ZNF320 encodes a Kruppel-like zinc finger protein. Members of this protein family are involved in activation or repression of transcription.[supplied by OMIM, Jul 2002] (NCBI Entrez Gene Database, 162967)

Link: https://ncbi.nlm.nih.gov/gene/162967
Set type: transcription factor
Association: target gene-transcription factor associations predicted using known transcription factor binding site motifs
Measurement: association by computational motif search

Genes (2500):
CPTP, INTS11, TAF4, IGLON5, SYCE3, CPLX1, MAP3K15, PASD1, GAREM2, NOVA2, HIPK2, PRDM15, TVP23C-CDRT4, ZNF512B, TESMIN, CAMK2G, PRKD2, LRP5, EZR, LMBR1, TRAF3, TRABD2B, ARRDC1, RNASE7, SRMS,
PPP2R3B, TSPYL2, PLPPR3, PPP2R5C, SALL3, MRPL41, RNF213, ZNFX1, BHLHA15, RANBP9, LTBP3, CERS1, NAPB, SHANK1, KIFC2, BAIAP2L1, LHFPL3, DOK7, SLC45A4, PLXNB2, NXN, PIWIL1, ZXDC, CIMAP1A, RFLNA,
DNMT3L, BRD1, TBC1D10B, PLD5, WEE2, NR2F6, ZCCHC14, ECHS1, BSG, ASMTL, DENND11, ADRB1, MEIS3, PWWP2B, PKDCC, PHF7, SUMO2, ZBTB7A, GDNF, ZFP41, MLXIPL, SOWAHC, SLIT3, R3HDM4, SLC22A31,
COMMD3-BMI1, RORA, CSNK2A2, CNIH3, CCDC188, PPP1CA, B3GAT1, FBXO11, QTGAL, KIF13B, ADCY8, PMM1, MYL11, GRTP1, STK24, BACE2, KCNH8, CTCFL, SMURF1, ADNP, PKMYT1, TTLL8, CCDC92B, TIMP2, SATB1,
IHH, RBPMS2, NOVA1, GAS6, GALNT9, MPP3, FNDC10, SAMD14, SLC12A7, RIMS4, STX1B, CHMP1A, PRDM16, CDH23, ZBTB44, TGIF2-RAB5IF, MSI1, ENTPD2, TULP4, CLSTN1, KMT2C, SDC3, SPATA33, SCT, SEPTIN10,
ZBTB7B, ASPHD2, UBE2L5, PRCD, NOC2L, ZNF618, SLC66A2, MRPL23, CD177, PRKCA, CARM1, TSPY10, NR1H2, ZNF579, PKN1, SH3PXD2A, HID1, GRID1, FAM131C, CHRM4, PRICKLE4, RNF208, SGSH, NETO1, STK39,
USP34, GRIK5, GSDMA, AMMECR1L, TMEM253, PODNL1, SHC2, MLLT6, CCNI, RUNX1, LMNA, MLLT1, MGAT4B, CDC42BPB, GATA2, SMIM10L2B, PLXNA3, RILPL1, KDM2A, CUEDC1, TBKBP1, SMIM29, SRRM3, UPP2, EPHA1,
NPTXR, HES5, PDE8B, GIGYF1, PPAN-P2RY11, BEND7, IL11, LPCAT1, ZNF865, SLC6A8, EIF4G3, PTPRH, LOXL4, NAA38, FOXF2, KCNK9, MAP3K21, DIP2C, PXDN, CAMK2N2, MEX3D, LMTK1, SLC25A23, BRAF, AGO2,
TMEM276, CAMK2N1, MFHAS1, MAPK9, HSDL1, DNAAF1, ACVR1, NACC2, TEAD3, TNFRSF13C, RNF170, NPRL3, FAM131B, TMEM132C, LDOC1, ANKH, TICAM1, MEX3A, SUSD4, PEMT, TTYH3, POGZ, IFNGR2, ZNF319, HIF3A,
WDFY1, UNC13D, PRR18, PREX1, MACF1, TRIM17, TMEM240, SCAF1, DVL1, SMURF2, MYPOP, CACNA1B, HOXD10, CLMN, CNRIP1, CELF6, BRD3, RPS6KA1, MAX, GRIFIN, PIANP, TCEA2, MXD4, GSDMD, SAMD1,
DNAJC5, SRCIN1, MMD2, CHKA, TMEM158, KLHL17, CTNNBIP1, BCL11A, SBNO2, SF1, SKIL, B4GALT5, RGS11, LY6H, ZIC5, AGRN, VENTX, ATXN2, CCDC112, ERICH1, TMEM163, SMARCC2, KCNJ10, VEGFC, C2CD4C,
PBX2, MSRB2, LY75-CD302, FLNC, CRB2, SHKBP1, KCNK12, WWC3, PHRF1, ZNF516, TWSG1, FA2H, ALX3, PROB1, TDRP, CLCF1, GRHL1, PALM, JAZF1, TSC22D1, RTL5, IRF2BP2, PTK7, KIF26A, NRARP,
HEG1, GNG4, ONECUT3, MAP4K2, NRTN, REV3L, CYS1, CCDC110, PPP2R2C, AFG3L2, CASK, ZBTB21, CUL3, ZFTA, SHISA7, CABLES2, ZMIZ1, RGMA, CORO1B, MAGEL2, PARD6G, FUOM, FAM174C, TRIP6, NUDT14,
USP32, SLC66A3, CYB5R1, MIER2, KCNK3, HOXB4, GAL3ST3, NELFB, MN1, KAT2B, CCDC42, ARHGAP32, KCNQ1, MYO19, ZFR, ATP6V1E2, B3GNT8, KAT6A, FRMD1, BACH2, MPST, MARCKSL1, FAM20A, SLC22A17, DOC2B,
HOMER3, ABR, AURKAIP1, ARSD, STKLD1, PLPP2, CEBPD, H1-10, KLHL25, GNAQ, IGSF9B, TPPP, PID1, ATP2A3, KLF4, ECI2, CD99, CAMTA1, RND2, NKX6-2, PNMA6A, MTSS2, MAFK, TFAP4, CCSAP,
TMEM121B, CARD19, NAT16, GREB1, ADAMTS2, EML3, CLIP1, TMDD1, PFN1, DYNLL1, PYGO1, GSG1L, PRRX2, NSMF, GSE1, PDZD4, SOX18, GLUL, INSR, BEAN1, GAB4, GPR26, RNF228, NYNRIN, FOXC1,
TMEM40, ARPIN-AP3S2, RTL6, RAI2, ADCY7, SETBP1, SND1, CNOT6L, TGFB1, WDR45B, AP5B1, SLCO3A1, SACK1G, KDM7A, MAGEA9B, RFNG, PLCXD1, KREMEN2, INPP5E, SCO2, IRAK1, KDELR2, ZFP28, PTGIS, RNF38,
CDAN1, TERT, ATP5ME, BMP8B, CREBBP, NPY4R2, DKKL1, GRK5, SH3KBP1, MDK, PABIR2, PPP4R1, MXRA7, ZNF385A, PGGHG, PPDPF, CDK17, CCDC92, CHCHD10, FXYD6-FXYD2, CLN3, MMP11, GOLGA2, STUB1, ZDHHC12,
ZC3H12C, EEIG1, CDKN1C, ZNF367, BEND5, KLF3, SCMH1, SNAI3, LRRC73, ARHGAP8, FAM25G, KLK6, FAM78B, LEPROT, UAP1L1, PIK3C2A, NUCB2, HLA-DMA, E2F1, GFPT2, ARSA, FBN3, WNT4, WWC2, GABRD,
DENND5B, SEMA4D, MCF2L, VAMP2, TEX9, EEF2KMT, ACOT7, LATS2, RNF103, GALNT15, NECAB3, SESTD1, ENAH, EPS8L2, KALRN, FGD1, DPYSL4, FYN, MEIS2, TTC7B, SLC38A10, DBNDD1, NYAP1, PDE9A, FSCN1,
DIRAS1, CELSR1, MAFA, MARVELD3, DYNC1LI1, AKT3, PARD3, CCDC178, DOCK6, HCN2, KLF16, MYEF2, SLC12A1, PPP6R1, ALPK3, KDM3B, NCOR2, TUT4, CITED4, UBR5, ANO7, USP25, FLYWCH2, FBXO2, APBB1,
CIB2, DUSP15, CHD3, INO80D, JAG2, SMIM22, SEPTIN12, PRAME, RABAC1, ADCK5, PCDH10, XYLT1, IGF2BP2, DMRTC1, CACNA2D2, GRB14, SLC8A2, ATP8B3, SHANK3, KIF26B, CASZ1, FZD7, NHLRC1, POU4F2, DRD4,
MESP1, DCTN2, CRTAC1, LRRC4B, MAGED4B, SLC6A19, MEF2D, NCOA3, LRRC37A3, NDST2, N4BP2L1, FIZ1, CAPZB, RNF103-CHMP3, SLURP2, CACNA1H, DEAF1, NELFA, METRNL, SCN5A, RNASEH1, CYP46A1, TNRC6C, INHBB, NT5C3B,
NANOS1, CYB5R3, RARG, SH3PXD2B, KHDRBS3, RAB11FIP4, NPHS1, ZNF511-PRAP1, PTPN9, TMEM276-ZFTRAF1, CDK4, CHEK2, SCGB3A1, CABP7, EOGT, LNX1, POU6F1, CFAP97, PRKX, ZFPM1, EN2, CERK, NPPC, PNMA3, GAS7,
PPP1R15B, RRAS, KDSR, CYFIP1, CUX1, FBXL4, MEGF9, PTPRT, IDH3A, ZNF296, NOTCH3, NPAS2, CEBPB, FOXI3, RASA4, KLF12, PCBD2, KMT2A, MOCOS, RASA4B, PDLIM7, CPNE5, USP48, MED13L, TSHZ3,
LRRC14, HOXA4, CASKIN1, LRIG1, EPOP, ASPNAT, MLLT3, IRX2, ASF1B, MTUS2, IER5L, ERFE, PRTFDC1, GPRIN1, ACTL6B, ZHX3, ALPL, UBE2J2, GATA5, H1-0, HRURF, ARPC4-TTLL3, KANK2, INSYN2A, IFT25,
TMEM164, PDLIM1, CARD11, TRAPPC9, CD164L2, NECAB2, ADAMTSL5, ANO1, TSPAN17, PTPRCAP, PAQR9, SCUBE1, PLEKHH3, PKD1, CLIP3, LIN28A, PCDHA4, SURF4, PRKD3, APBB2, AUTS2, ZBTB25, MYBPH, MPPED2, ZBTB34,
SRRM5, TTLL9, URGCP-MRPS24, ADCY5, EMC8, BCORL1, QSOX1, PKDREJ, SNX22, RAB11FIP2, CDK2AP1, BOLA2B, SIK3, ENPP1, DPYSL2, PLEKHN1, SCNN1G, EPHB2, DNER, ZNF541, CRHR1, RAB1A, F3, COL8A2, CYP4F22,
NOTCH1, EFNB2, TCF3, SCD5, EFNA2, TPSD1, ZYX, SEZ6, TRIB2, FAM110C, PFKL, MTG2, TCF20, CCNK, WT1, CRTC3, MVB12B, CHML, TP53INP1, TMEM170B, ZNF362, ETF1, TARS3, TMEM179B, SLC2A1,
JAKMIP1, B4GALT1, TCTA, NKX2-2, SYN1, CUL7, NALF2, RTL8B, JMJD7, JMJD7-PLA2G4B, STAC2, ARHGEF17, BRD10, CHD6, ADRA2B, EPHX3, INSM1, SPRED2, COL18A1, BMP1, FBH1, FOXH1, DAGLA, SURF1, TMCC3,
ARID3C, SUN1, ELOVL1, PDGFB, ZNF652, CHSY3, GREP1, STK4, STON1-GTF2A1L, PDGFC, TRNP1, FAM47E-STBD1, SLC25A1, RASA2, SPPL3, B3GNT7, FNDC11, TXNDC16, OPN1LW, KLK8, ETNK2, YBX3, VAT1, KRT8, FBXL20,
CCM2, LINGO3, TMEM127, ENG, CA2, ST3GAL2, PABPC4, RIMS3, AZIN2, UBA3, C1QL1, HPCAL4, UQCC5, MANF, CHRDL2, TRAPPC3, EDEM1, GPR137B, ARHGAP22, HOOK3, PLEKHA7, RASGEF1A, KIAA1549, PHF21A, ARHGAP36,
PRR36, XKR6, AQP12A, HIC1, PLA2G12A, CAMK1D, RASGRP2, MAPK11, DUSP9, TMEM65, PRR5-ARHGAP8, BNIP3, H4C15, PSCA, KIF12, IQUB, GNB1, PTPN14, ATRNL1, UBAC1, NOG, SPAG9, COBL, AAMP, F8A2,
ENTREP3, MARCHF10, BRAT1, TOX3, PTPN12, SSH2, TMEM221, MAP3K14, SLC66A1, CCDC102A, CDC25C, SLC38A1, SPIRE1, ZSWIM6, AXIN1, NANOS3, HHEX, TMEM132D, C1RL, POLR1D, EPHB4, USP46, FOXF1, SEPHS1, PRR22,
CACNG8, PPP2R5E, HS3ST5, KLK1, BACE1, AXL, C2CD2, CACNG4, MTA1, PRICKLE1, PTRH1, ADAMTSL4, DDN, CRYL1, COA8, SPAM1, GSTT2B, SKAP1, SLC18A3, GRIN2C, ING3, TPGS1, MMP23B, SLC33A2, HEBP1,
CIMAP1B, ANKRD9, LRRC10B, NCCRP1, ARHGDIG, ABTB1, FAM193B, BCL11B, HPN, BCAM, CIAO1, SMYD4, TBC1D5, PRSS22, CNGA1, SYCN, ELFN1, ARHGEF1, FASN, GREB1L, CKB, GDPD3, SYNC, LGALS7B, MAPK15,
CSTB, HP1BP3, SPRN, MED14, RCAN2, RECQL4, VSX1, ORAI3, DPF1, CADM4, SLC7A6, FZD10, KMT2B, PABPC1, CLCN2, SMIM44, LRRC38, BRD7, PRSS27, KRTCAP3, CDYL2, EXD3, FOXA2, ZNHIT1, ZNF704,
WDFY3, COX20, HMX1, TBC1D10A, PLEKHG4B, ZBTB20, KCNK1, YPEL4, ANXA11, AGAP1, CCKBR, CDHR5, HMCN2, EHMT1, RGS9BP, RFX4, TFCP2L1, ZBTB46, CFAP99, HOXC9, CACNG7, ITPK1, SH3RF1, PHACTR3, KEAP1,
NR3C2, DUSP7, TMEM200C, DEGS2, MMP28, COL1A2, SLC25A29, ADAM11, DLGAP3, PSMG2, ZNF316, CACNB4, ABCA2, PRKCQ, KCNIP4, FEV, RRP1B, IQSEC2, ULK1, LIM2, ESAM, CXCL2, NGFR, HOMER1, PPP1R16A,
WSB2, SLC26A1, ENOX1, TET3, CEBPA, SERTAD2, RASA3, TIRAP, CORIN, PIK3R1, LSM14B, DUSP12, ZNF395, FCHSD2, RAB33A, NR6A1, VEZF1, HECTD4, ZNF7, ADORA2B, KIAA1191, CEP19, SLIT2, RETREG1, CSMD1,
ANKRD13D, PSD2, ALOX5, ANKRD13B, HS3ST6, EVI5L, CEP72, STAU1, DNPEP, SAP25, KCNB1, TMEM59L, APOA1, RGS19, GLTP, TAFA5, ZER1, PLEKHM1, CAMKV, ZNF160, RGL2, PDXK, SETD3, ATP5PF, MYH9,
DNAH3, RPL22, DENND6B, PIERCE1, PGF, GARRE1, SALL1, RCAN1, STRN4, MAP4, ADAMTS17, PRTG, NR1D2, POU3F2, DACT2, ZXDA, TCERG1L, BAD, SH3BP2, YARS1, KCNQ2, NOXA1, SACK1F, ANOS1, WNT1,
ZFYVE28, GARIN5B, CISD3, SEZ6L2, FAM120B, PTPRS, TNNI2, SPDEF, PIP4K2A, STRN, FAM86B2, COX6A2, ZBED4, EN1, CELSR2, MAN1C1, ZKSCAN2, SH3GLB2, MCAM, TRIM52, CDH24, SLC25A47, PTPRA, TBC1D24, ATP2B4,
SLC2A4RG, CAMTA2, TLE5, BRF1, TH, ATP8B2, POFUT1, BARX1, COL20A1, ARHGAP12, HMG20A, INSYN1, MYO5C, OAZ2, UBE3A, FOXL3, LOC390937, VWCE, SYT7, DNAJB14, HES6, GPR27, WNT11, REEP1, PLCD3,
LLGL1, AGPAT3, ATP8A1, GDF7, EMILIN3, KCNH6, ACBD4, RASIP1, EOLA2, DPP4, PLXND1, PTTG1IP, TP73, SEMA3F, RAP2A, NCS1, ZNF469, SLC25A6, ADAMTS8, FOXD2, ADAMTS9, CLBA1, SLC7A1, PAIP1, XKR5,
TCEA3, NLRP3, PIGP, AMIGO1, CMTM4, KLHL32, SSRP1, ACSS1, CAPN15, ANO9, KCNJ8, PPP1R18, CFAP418, SYNJ2, ATP11B, SOS2, UBL4A, FIGNL2, KIF3C, TMEM255B, CCER2, APCDD1, AADACL3, DLG5, OPRL1,
MUC2, PAX2, ZMYM2, RARRES1, CELF3, GSDME, LRP11, EFNB3, INTS15, CYP2W1, IQGAP1, FBXO21, CHRND, MCL1, SYT15B, LMX1B, TRIM71, AMDHD2, KCNAB3, CRYZ, TYW3, STX16, RAB6B, FADS2, DRAP1,
CSAD, DYRK1B, PKP4, RBMS1, LAMA5, SGPP2, LRP8, TCP10L, RAB31, SDF4, PAX1, SYPL1, BRINP1, SKI, FAM86B1, DENND10, ADORA1, LHX4, CNFN, IRS2, KCNG2, ENO3, FCHSD1, UNC119, PACS1,
KCNT1, UBE2Q2, KLF2, XPO7, IKZF2, DAZ3, DAZ1, HAPSTR1, CDH15, TMEM178B, EHMT2, GNAZ, GPSM1, TASOR, CRAT, EPN1, LCK, DOCK9, CLASP1, LAG3, TPRG1L, PEDS1, FSTL3, IGSF21, PEAK1,
NXPH4, P3H3, TMEM89, NPHP3, PLD2, POC1B-GALNT4, CYP26B1, PRPF40A, FGFR3, PSTPIP2, ACVR1B, ISG15, USHBP1, PTPRJ, PLCD1, EPB41L4B, FZR1, ASCL2, IGF1R, MARCHF11, SOX11, SOCS3, THEMIS2, KCNQ3, CXCL3,
GPC4, DMWD, SAE1, XKR7, TWIST2, IQSEC1, MTCL1, PLPP4, VAX2, SS18L1, ZNF197, FAM120C, PRKN, TMEM50B, SLC5A3, ALG11, ELOF1, DGCR2, CHPF, MYMK, MRPS34, METTL26, SLC39A13-AS1, CCN2, LINC02210-CRHR1,
MFAP4, TMEM179, MMGT1, GPR12, NPIPA6, PKNOX2, FAM50A, CCDC71L, SLC9A5, FJX1, B4GALT7, KCNJ12, SEMA4A, WBP1, ARID4B, CDPF1, AP1G1, TMEM266, RSPO4, EXOC2, UTF1, RNF186, TPM2, ATP11A, GFUS,
ATG9B, MATN3, ITGA8, ACSF2, ATG4B, THAP4, GBGT1, TOB2, TTC34, CDK9, RRAGD, TTYH2, TRIM47, NANOS2, CDC34, FBLN5, MFSD6L, ABCC8, CCNF, ABHD6, CMIP, TSPEAR, SLC22A3, USH1G, NDRG3,
PPFIA3, KIF5B, KLHL13, TMEM259, CFAP46, ERC2, CISH, MFSD2A, BCAR3, CTPS2, SYNPO, KLF14, ATP6V0C, DUSP8, CUX2, FZD9, POPDC1, PWWP2A, BCL2, MRPS26, ILKAP, NATD1, SPMIP4, PADI2, NKRF,
DIAPH1, AP3B2, GSC, PRSS21, MINDY4, SYDE2, KIF1C, SGSM2, DOK6, MCFD2, DNAAF9, TIAM1, HR, GEMIN8, CTAG1A, BHLHE40, CCDC169-SOHLH2, OLFM2, FBXO6, ERG, NTRK3, KRI1, ARHGEF3, KDELR1, COPG2,
IRX1, FOXD1, EPS15, RNF217, PLAGL2, ZNF232, NT5C, KCNH3, MAGI1, GJD2, SMC1B, DENND2A, SOBP, FZD2, B3GAT2, PCDHB16, PIAS4, REPS2, DPP9, GSTZ1, TUSC1, SYDE1, KCNC4, DENND4B, TGFA,
BEGAIN, SPEM1, ALX1, SVBP, RDH10, NUTM2E, FLII, SLC1A2, ADAMTS5, SHISA5, ARHGEF25, PRR23A, RTL8A, AVPR1B, PIGZ, MYO5B, ANKS1B, GPR139, MFGE8, INS-IGF2, INS, SNX6, SMG1, CPLX3, CRIM1,
BRSK2, NRAS, CDC42BPG, FSTL4, KCTD11, KCNMB4, TMEM134, TRAF6, RAG1, KIAA2013, CBX4, ZCCHC10, GSC2, BICC1, PPM1H, ZNF611, METTL21A, DLL4, AGTPBP1, DPEP3, ERLN, LBHD2, IRX4, NAT14, FOXO6,
GAB2, NPTX1, CIB1, TTC3, ZNF503, ZNF641, RAB3GAP2, TNS1-AS1, CDC37, MAFB, PUS7, TNFRSF11A, GIT1, TRPM2, PABPN1, RABL6, GNG13, LCAT, SPINDOC, WNK4, CREB3L4, PUSL1, CDC25B, CENPB, KCNIP3,
NHSL1, PNCK, SLC37A2, KIF5C, RNASEH2A, NCKIPSD, MPC2, PRKCZ, ARHGEF10L, CDK3, RAD21, FRMPD1, MTMR10, MKRN1, H2AB2, FSCN2, CASKIN2, CCDC85C, ENTPD8, NR5A1, HERC4, ACE, MDGA2, PPP1R9B, BRWD3,
PPP3R2, NTN4, DDIT4, ACTG1, SPNS1, BIRC7, PNMA2, NOD2, RAB22A, PRG2, XPO5, ABCA3, COPS9, SLC7A10, TRIM7, NUP160, ZNF318, CSNK1G2, SHANK2, TRPT1, NLGN2, TSPAN31, KANK3, ELAPOR2, ST6GALNAC2,
COL24A1, SLC41A1, PHF21B, RNF144A, MRPL14, H3C13, TNFRSF12A, FGF4, ZNF777, TULP3, COL5A1, SRSF12, HNRNPC, BEND4, PMEPA1, KCTD1, BMP8A, PPP1CC, ESYT3, SNAP25, GOLGA6L2, SYNGR1, MAN1A1, RIBC2, SLC27A4,
SRPK1, GABBR1, VGF, COL5A3, CBFB, FXR2, GBX2, FAM20C, POMT2, NT5DC3, SCAF4, PGBD5, BAZ1B, KCNK15, JMJD1C, TUBB3, RPS6KA4, SLC16A2, MAPK1, IGDCC4, TRPC3, ASAP1, ZFTRAF1, SIAH2, ADRA2C,
ZNF787, TEDC1, BUD23, DOCK5, DNAJC22, GNPNAT1, ZDHHC18, NCKAP5L, SCRT1, NKIRAS1, GOLGA6L7, AJUBA, LGALS12, ACTC1, IFFO1, CD7, RUFY2, LIF, GLS2, NOTCH2NLB, RREB1, SSTR5, DMBX1, TNFRSF21, ADAM12,
CYLD, SBNO1, CDK6, RC3H1, C1QTNF5, FOXE1, FANCA, ARMCX5-GPRASP2, UCMA, NKD1, KIF13A, ARHGEF4, NUP188, IRF2BPL, FNDC4, VARS1, LPIN2, TRPM5, KCTD8, CRMP1, DPY19L1, NALF1, ASTN2, RBFOX3, UCK1,
DGKI, NECTIN2, GRK2, GPC1, RNF19B, UCKL1, TXN2, C1QL4, TSPAN12, KRTAP2-2, FBXL14, AKAP17A, RAB4A-AS1, ARHGAP42, PITPNM3, RPP25L, SMIM32, CNIH2, MAGI2, HSD17B4, ADAMTS7, KNDC1, SNTA1, ROM1, TMEM119,
PINX1, RNF223, AFF4, FAM228A, IGF2, UBE2O, ANKRD33B, CARS2, TMED8, ASCL1, FRAT2, ICA1, GOT2, ZSWIM4, CERS3, GSR, FOXN1, PIEZO1, SCN1B, GDF15, CLEC11A, IGF2BP1, HDAC4, ABO, NRL,
MAP6D1, CHRNA5, FAM219A, SQSTM1, TMEM120B, POLGARF, SLC16A3, SDC1, TOX2, F8A1, BEX2, PKP2, MRGPRF, KY, TVP23A, GLI2, DPYS, GALP, SSTR3, NKX1-1, TP53I11, CFAP43, CTSD, LRRC56, KRT86,
RCOR2, FAM236C, PRR5, PRPSAP1, RHBDL3, MYLIP, JUND, CCBE1, FBXL13, MGRN1, AJAP1, AP3D1, MAGEA2, AK1, STON2, MZT2A, ERAS, MARCHF4, KIAA0930, CYP24A1, PSMD2, PALM3, RAET1L, A4GALT, SAMD10,
MMP24OS, EDC4, MRPL12, RTN4RL2, PRM2, NOP56, LRFN4, PRKCSH, GDPD5, ZDHHC14, PPP1R14A, PLA2G10, POMC, FOXM1, SDK1, HOXD13, TGFBR3L, FKBP2, ADAMTS18, ZFAND5, PATZ1, NUS1, PRR23C, WDR86, USP39,
KRABD3, ELF4, PEDS1-UBE2V1, DCTD, MBOAT2, GATAD2B, CBX7, CXXC4, SLCO4A1, MEIS1, ALPP, CD8A, SEMA7A, RGS12, RHBDF2, VAV3, ANKRD16, CACNG6, BMP7, NDUFAF8, CD99L2, MAP3K3, SELENOO, EIF4EBP1, FGF13,
ENTREP2, MTCH1, AKR7A2, PIAS3, AFAP1, HRH3, CAMK1, NKX2-8, MRPL11, AAMDC, MYRF, LPCAT4, CEND1, IMPDH1, PAX3, TMEM229B, PAH, ZNRF1, STOM, TDRD10, BEND6, RGL3, MCM7, ST20-MTHFS, SCRIB,
ZDHHC20, CDH4, ACBD6, DPAGT1, TNNI3, FAM107A, ATP7B, B4GALNT3, GRIN2D, GJB6, TKT, SLC35E1, CBX2, PPP1R3G, PDE4C, LONP1, NID1, CNNM4, INAFM1, DPCD, PHF12, F2R, SYP, EPS15L1, HOXD8,
ZNF347, MYCL, CRABP2, MCRIP2, SLC26A8, MAGEA6, DNAH2, TLCD2, SH3RF3, UBXN7, DCAF12L2, DOLK, TPT1, HCN4, HOXA13, UBE2W, PTPN21, DRC4, AQP3, SMIM46, WNT7A, PFN4, SLC60A1, PARP6, ANKRD10,
NDN, HES2, ELOVL4, ESPN, SMIM24, SLC22A23, TRIB1, WDR53, CMPK2, APOE, KRABD4, EGLN1, SNX13, WNT7B, SARAF, RIPK2, ZC3H7A, ARRDC2, COL16A1, WDR90, TUB, ARAP3, PTH1R, CCDC51, DPF3,
STAT5B, MISP, DMXL2, CD8B, WIF1, OBSL1, PPP3CB, ZNF616, GOLGA6A, SPESP1, TSEN54, DLGAP4, WIZ, PPIE, NTF3, PHIP, AKTIP, HMGN1, FOXO1, DCXR, MAP4K5, SRXN1, YPEL3, PER3, INCA1,
TCF24, GAREM1, SLC35E4, GRSF1, SLC6A20, ELOVL2, SAMD12, CPEB2, WDR97, SEMA6B, CSAG3, KCND1, CRABP1, HSPB7, BCL9L, UBTD2, ATP2B1, FBXO41, SPINK2, TMEM161B, CSMD2, DIXDC1, MMS19, ZNF609, MTCL2,
STIMATE, STIMATE-MUSTN1, ZSWIM9, ADARB2, MTCH2, ANK1, NRBP2, HS3ST2, HRK, DUSP16, TPTE, FBXW5, SLC43A1, PIP4K2B, CANT1, PDLIM4, HNF1A, CAMSAP2, ADAM19, ZDHHC13, NKAIN1, GPER1, ENKD1, ITM2C, WDR1,
HSD3B7, ARHGAP23, DLX2, TLE7, MACROD1, KLK13, WASF1, UBE2H, CTDSP2, GALNS, PGRMC1, LTB4R, CIDEB, PLXNC1, VTN, MROH6, LOX, RTKN2, FRMD5, KCTD15, FASTK, SPATA31A3, ALDH18A1, CNN3, WDR59,
CTNND2, GLRA1, ACO2, CCNO, BTG1, STAB1, PHOSPHO1, SLC4A7, TIGD3, SHCBP1L, CNNM3, PDZD2, PATL1, CRY1, DIPK1A, SLC2A13, CLDN3, USF2, ARFGEF3, ORAI1, KRTAP10-2, MSL3, ZDHHC23, MUC12, PIP5K1C,
DAGLB, ADGRL1, SAMD4B, GMFG, SLC25A34, SUCLG2, SLITRK4, SCX, FBXW7, BAIAP2, DNAJC30, ARFRP1, SLC25A10, FBXL16, TRAPPC11, CDC25A, EMX2, DUS1L, RHCG, RPH3AL, RTL4, TBC1D4, EFNA3, PSME2, XKR4,
TOR4A, PHTF1, INPP5F, ATP13A2, MAFG, SYT6, FAXC, TLE2, TRAF4, SMIM1, PRRG3, NUDT16L1, GABRE, LRRC26, NTN5, UBE2Z, LMNTD2, KCNV1, LRMDA, MAGEA10, TMEM129, BEND3, IPPK, PCGF6, DMAP1,
RBM38, SUSD3, TEAD2, ASAP2, INAFM2, GPR101, PPP2CA, SOX8, TM6SF1, BID, TBX4, EZH2, GCLM, BRINP3, MCUR1, NIN, ZFP36L2, NINL, PPP1R35, HIVEP3, CCDC78, PAXIP1, SEPTIN5, ALS2CL, ZCCHC24,
ARFGEF1, MYO1D, PRR35, MORC4, GABPB1, AMPH, FREM3, GSPT1, L1CAM, VSTM5, ADAMTS15, UBE2E1, VDAC1, WRAP73, SPTBN2, HOXD9, XRCC1, MTURN, IRF7, TTF2, EPHA2, HDAC5, SCGB1C2, ACTA1, APOC2,
SLTM, HHIP, FKBP8, TRIM62, TBX2, ADNP2, FAIM2, THOC7, PDIA2, DNMT3B, CPNE4, TGFB3, VWA1, RBPMS, SSTR2, MAD1L1, FAM110A, SAPCD2, KCNT2, PDCD1, NRN1, ATP8B1, OTOP1, PGM3, GEMIN4,
CCDC106, GPR153, RGS7, JRKL, KIF21B, DNASE1L2, YWHAZ, ALKBH2, KCTD9, ANHX, CADM3, PTCH1, WASHC1, PPP1R13B, NEMP1, HS3ST4, BTBD6, PNKD, STOX2, DLEU7, GUCY1A2, GPN3, SVEP1, PRXL2C, C1QL2,
EFS, HPSE, SLC12A8, TMIE, CACNA2D1, LEF1, GLIPR2, CD44, PITX1, MED15, PROK2, TNNT3, STX1A, BAIAP3, TAF10, ROCK1, RFX1, KIF11, IDE, PRPH2, EMP2, IGF2R, NES, CXADR, LGI2,
HES4, SIGMAR1, LRP12, RAB13, EMC10, CRIP2, ST14, ZNF141, SLC34A3, GIPC3, MATCAP1, PLEKHF1, KCNIP2, CYP1A1, SIGLEC16, ANKRD62, SH3BP4, SYCE1, SBK2, ADGRB2, S100A9, FAM246A, NUDT1, MRM2, MMEL1,
BARX2, POU4F3, CHST1, ZAP70, TSSC4, YWHAG, DCAF12, HGFAC, NEURL2, SHE, IFT54, CTNS, TMEM131L, GNB4, RHPN2, TPM4, CNNM2, ZDHHC21, PLTP, MAPK8IP1, BARD1, CALHM2, KCTD13, NDRG2, TSPAN2,
DENND1B, PDE5A, TELO2, SMCHD1, HNRNPDL, TMEM229A, NDUFB11, FLT4, SMIM39, CIMAP1D, CCND2, SPRYD7, SHISA8, RTN2, TBXA2R, TUBB4A, SH3D19, DISP3, HNRNPK, C1QTNF12, EVA1B, RSF1, CALM3, CCT6B, MUC1,
MAMSTR, ING1, TNFRSF4, PPP2R2D, FAM20B, DCAF5, VAMP7, PRR23B, CD58, CARNMT1, BIN1, PAQR5, SORT1, KCNK13, FAM193A, GOLGA6L10, RAPGEF5, HCST, TLE1, KISS1R, ATG9A, FOXI1, TTC6, RAI14, PITPNM2,
ZC3H3, FNBP1, CDHR3, METTL24, KLHL29, CRELD1, NUBP2, TMEM210, FAM89A, SAFB2, TXNRD2, FOSL1, ACTR1B, SMARCD3, U2SURP, SGPL1, MIA3, PPHLN1, YAF2, DHRS11, GTF2IRD2B, ZNF574, KANSL1, AFDN, NSD3,
CDK5R2, TNFRSF6B, MSLN, DENND2D, KCNMA1, PTCH2, GABBR2, LMF1, SEPTIN1, MPND, RADIL, PHF2, RPL10A, GPR162, KCNQ5, COL9A2, SORCS1, AP1S2, NADSYN1, GJD3, ZFP62, IRX3, ZNF665, FBXL17, CA8,
FOXS1, LMAN1, COX17, SMIM7, MED13, KL, COG5, ADARB1, TIAL1, DGKK, RASSF2, DUSP2, TMEM38A, OSER1, ASPDH, JOSD2, INO80, ANKRD44, VPS37D, TADA2A, RNF145, TWIST1, ZNF746, PPP4R2, TRIM11,
ZNF783, PPP1R3D, GRIN3A, UPF2, CACNB1, ITGA5, BRMS1L, SLC9A7, PHOX2A, RAB6A, ATP9B, CERS6, LDB2, MCIDAS, GOLGA6L6, GOLGA6L1, GOLGA6L26, HSPE1-MOB4, BHLHE23, CELF5, PLAAT1, KCNJ4, CAMSAP1, SLC26A5, FBRSL1,
WDR24, PPP1R14B, INSRR, PPFIA1, EEA1, DCAF15, UNC13A, NPDC1, ZNF48, PROC, UTP18, LGI3, ARL2, ZAR1, UNKL, WDR77, CBFA2T3, CRHR2, HMGB3, NFKBIA, PRDM5, SPEM2, TMEM47, CEMIP, APPL2,
IGFALS, CCDC82, NRG3, WFS1, FAM181B, EXOSC6, MAP2K2, FANK1, LRP3, FCGBP, FLNA, CDH2, SRSF9, APOA2, VCY, NRG4, VAV2, COLGALT2, PIK3AP1, LIN9, MTA3, DECR2, MKS1, DHRS1, SLC1A5,
LIX1L, OGFRL1, ST8SIA6, GRM2, BCAP31, HEY1, VWA8, NECTIN4, PPP1R12A, SPMAP2L, ANKS1A, ZNF527, EMP3, CHID1, HOXC4, STARD5, TMEM250, TFPI2, TGOLN2, NECTIN1, PLLP, FAM78A, N4BP2, C1QC, DNAJB5,
RBM15, AK8, CLDN19, MORN1, ELAVL3, KSR1, STX17, PLXDC2, BOLL, HSPA12B, XPO6, SSTR4, ONECUT1, CBLN3, NEK5, SREBF2, ITSN1, OPRK1, SOX17, IPMK, DUSP3, SSH1, AQP12B, SLC27A6, TMTC1,
ALKAL1, GPR157, IGLL1, PPP1R12C, LBX1, GAS1, PEPD, MAP3K8, IFNLR1, SLC37A4, KLF15, MYO1E, HNRNPAB, ADGRA1, GJC2, GAMT, YBX2, TPBGL, LRRC20, FAM227A, SHPK, ENHO, BNC2, GMDS, DNASE1L1
